# MP_ABNORMAL_CHEMORECEPTOR_MORPHOLOGY

Organism: Mus musculus
Source: MSigDB 2026.2.Mm, Mammalian Phenotype Ontology

any structural anomaly of any of the cells specialized to detect chemical substances and relay that information centrally in the nervous system

Members (31):
Npy2r, Cnga2, H2bc21, Nxnl2, Bbs4, Gdf11, Ascl1, Atf5, Sdhd, Carns1, Chd7, Gsx2, Fezf2, Lgals1, Npy1r, Zeb1, Fezf1, Gng8, Or2b4, Cetn2, Kirrel3, Chl1, Bbs1, Npc1, Casp3,
Fst, Vmn2r1, Cckar, B3gnt2, Nrp2, Ebf2

Exact source: MP:0001001
